Gene list: presentations
Species: Homo sapiens
Database: Harmonizome dataset GeneRIF Biological Term Annotations
Set type: biological term
Association: gene-biological term associations from literature-supported statements describing functions of genes
Measurement: association by literature curation

Genes (41):
- PANK2 (pantothenate kinase 2)
- HP (haptoglobin)
- MPZ (myelin protein zero)
- RAG1 (recombination activating 1)
- ATP7B (ATPase copper transporting beta)
- C9orf72 (C9orf72-SMCR8 complex subunit)
- TYMP (thymidine phosphorylase)
- EMD (emerin)
- CYP11A1 (cytochrome P450 family 11 subfamily A member 1)
- APOE (apolipoprotein E)
- RS1 (retinoschisin 1)
- ANKRD1 (ankyrin repeat domain 1)
- CYP7B1 (cytochrome P450 family 7 subfamily B member 1)
- SLC25A15 (solute carrier family 25 member 15)
- TNFRSF11A (TNF receptor superfamily member 11a)
- KRT17 (keratin 17)
- MAPT (microtubule associated protein tau)
- NOTCH3 (notch receptor 3)
- MEFV (MEFV innate immunity regulator, pyrin)
- GRN (granulin precursor)
- ESR1 (estrogen receptor 1)
- VDR (vitamin D receptor)
- COL1A2 (collagen type I alpha 2 chain)
- MT-ND3 (mitochondrially encoded NADH dehydrogenase 3)
- SDHC (succinate dehydrogenase complex subunit C)
- PTEN (phosphatase and tensin homolog)
- GBA1 (glucosylceramidase beta 1)
- NR0B1 (nuclear receptor subfamily 0 group B member 1)
- MT-TS1 (mitochondrially encoded tRNA serine 1 (UCN))
- CDH1 (cadherin 1)
- CFTR (CF transmembrane conductance regulator)
- USB1 (U6 snRNA biogenesis phosphodiesterase 1)
- POLG (DNA polymerase gamma, catalytic subunit)
- HLA-DRB1 (major histocompatibility complex, class II, DR beta 1)
- RAC1 (Rac family small GTPase 1)
- TNFSF11 (TNF superfamily member 11)
- IGF2 (insulin like growth factor 2)
- CDKN1B (cyclin dependent kinase inhibitor 1B)
- FMR1 (fragile X messenger ribonucleoprotein 1)
- ALG1 (ALG1 chitobiosyldiphosphodolichol beta-mannosyltransferase)
- PAX9 (paired box 9)
